vitamin D response element binding
Mus musculus, Gene Ontology annotations

Binding to a vitamin D response element (VDRE), a short sequence with dyad symmetry found in the promoters of some of the cellular immediate-early genes, regulated by serum.

Identifier: GO:0070644
Synonyms: VDRE binding
Parent terms: is a RNA polymerase II cis-regulatory region sequence-specific DNA binding
Aspect: molecular function
Evidence codes: IBA biological aspect of ancestor; IEA electronic annotation; ISO sequence orthology; ISS sequence or structural similarity

Genes annotated directly (3):
- Rxra (retinoid X receptor alpha): contributes to, IEA; ISO
- Tcf3 (transcription factor 3): enables, ISO
- Vdr (vitamin D (1,25-dihydroxyvitamin D3) receptor): contributes to, IBA; IEA; ISO

Complexes and other annotated entities (1):
- RXRbeta-VDR nuclear hormone receptor complex: enables, ISS
